TLX3 (T cell leukemia homeobox 3)
Homo sapiens, ChEA3 tissue library, breast

Content: genes co-expressed with the factor in samples of this tissue

Co-expressed genes (300):
RP11-161P17.2, POM121L13P, RP11-325O24.5, RP11-313E19.1, FANCD2P2, USP44, CYP2C56P, F8A2, MAGEA4, PDE9A, WIZ, RP11-807H22.6, RP5-860F19.8, IGFL1P2, RP11-1030E3.2, CRYBB3, GCM2, CH17-223I5.7, RTEL1P1, FOXD2, NRG2, SLC25A6P4, RP11-498M14.2, RP11-534P19.1, PLA2G2E,
KLK6, LRRC52, CH17-223I5.1, ASS1P4, SIGLEC29P, OR1X5P, RP11-684B20.1, LA16C-349E11.1, RP11-71B7.1, SHANK1, RP11-561C5.7, MTND1P33, TRAF7, RP11-106M3.5, BECN1P2, RP11-113K21.1, SAPCD2P1, FAM218BP, PRELID3BP2, LYPLA2P1, STPG3, RP11-331H2.4, DNAJC19P1, RPL23P11, GRPEL2P3,
MOS, AC136616.1, ID4, CTD-2503O16.3, RP11-588F10.1, RCC2P1, IGHV1-17, RP11-1236K1.8, GAPDHP36, LTK, RP11-356O22.4, SNX18P24, RP11-366M4.15, RP5-1136G2.1, DGKZP1, PDHA2, ARAFP2, RP5-849L7.1, AP000648.3, KRT8P26, RP13-210D15.4, CCDC116, VN1R37P, MRPL22P1, RBP3,
NATP, RP11-529A4.16, MGAT4B, GAPDHP37, RP1-276J11.3, OR1X1P, TTC23L, RPL29P32, AC016908.1, AC226150.3, CAMK1G, GOLGA6B, MELTF, GOLGA8Q, MEFV, TPST2P1, RP11-524L6.4, MTCO3P31, GCSHP4, KRT127P, RP11-403B2.3, LDHAP1, PSMB11, CTD-2324A24.2, OR5A1,
FOXC1, RP11-271K11.5, RP11-613M5.1, AK8, C11orf71, MPO, RP11-795A2.3, ADRA1D, RP11-1H8.6, HMGN2P46, RP1-106C24.1, AP000445.2, AC080002.1, INPP5A, STRA8, INHCAP, RPSAP37, KRT18P43, KRT17P2, ELAC2, CDC42EP1, RP1-253B10.1, RP11-613H2.3, RP4-801G22.3, LRRC37A12P,
RP11-573C10.1, IRAK1, PPP1R1AP2, RP11-2A1.1, RTN4R, PRTN3, PITPNM1, CTD-3148I10.9, L1CAM, AC008984.6, MEF2B, MTCO1P40, RP11-263K4.1, GOLGA8CP, MYO15A, SNX18P25, ATP5F1AP1, TMEM213, KRTAP25-1, RP11-589M4.4, TRBV29-1, ITM2C, OCSTAMP, NKIRAS2, TRIM71,
ARPC3P5, UBE2CP1, VARS1, RPS26P55, CTD-2353N24.1, FSCN1, EYA4, OR1G1, TAS1R3, GOLGA8DP, NPHP3-ACAD11, CCDC92, RP1-37N7.5, MYF5, ANG, LSR, IGHV7-81, NRADDP, AC114812.5, FRG2LP, KRTAP19-4, RP11-440D17.6, KRT126P, C12orf42, ADAMTS7P4,
CKB, RP11-483E23.9, RP11-550I15.1, SPSB4, IL34, ABHD17AP5, MS4A18, HOXA10, TRPV4, CYP2G2P, OR5BA1P, RP11-432M8.20, HMGA2, OPTC, SALL1, AC104389.31, KCNN1, H2BW1, POPDC1, AC000095.9, FAM120A, CTD-2012B7.1, KB-1090H4.2, TRIM46, OR4M2,
MGAT3, RIN1, NLRP9P1, TTC22, RP11-53M11.5, RP11-252O18.2, ALG1L10P, MYH10, VENTXP5, CTXND1, INAVA, F8A3, GPR162, CTB-31N19.2, AC012075.1, IGKV2-14, KLK10, RP11-794P6.2, RP11-215G15.4, PRRX2, FOXB1, RP11-309L24.4, FRG2MP, KIF18B, CDCA7,
INCENP, PHGDH, TTLL8, RP11-167N4.4, SOSTDC1, SPINDOC, POM121B, SAMD1, HNRNPA1P31, RP11-132E11.4, MAL, CTRB2, WNT6, RP11-146D12.6, RP11-327I22.3, PPP1R35, LMNB2, WFDC2, SH3BP1, STK24P1, RAB42P1, OR11J5P, OR5D17P, RUFY4, NUDT14,
LIAT1, BRD4, RP3-401D24.1, LIN7B, ST13P2, CH17-184J24.5, OR51L1, ABHD16B, RNF19BPX, PRR5, SEPHS1P6, NEURL3, SLC2A8, DAPK1, RCC2P6, CCDC9B, SLC17A3, RP11-232D9.1, UMOD, SOX9, RP11-95I19.1, GRIK3, RP11-351I21.6, RALY, FAHD2A,
GLIS3, ASB10, RP5-1193P9.2, CFTR, FBXL15, COTL1, TECRP1, NIPA2P2, ACTR3P2, SMPX, POLR2MP1, ORC1, RELT, LCT, RFLNA, PROM1, KRT23, CACNA1E, SPMAP2, RAP1GAP2, TRBV7-6, PRAMEF31P, OR6C69P, RP11-748H22.1, AC130360.8
